# NAT10

Organism: Homo sapiens
Source: miEAA, miRTarBase mature

microRNAs (23):
- hsa-miR-5000-5p
- hsa-miR-5580-5p
- hsa-miR-3064-5p
- hsa-miR-6825-5p
- hsa-miR-6763-5p
- hsa-miR-512-5p
- hsa-miR-589-3p
- hsa-miR-3150a-3p
- hsa-miR-4718
- hsa-miR-3175
- hsa-miR-320e
- hsa-miR-510-5p
- hsa-miR-4687-3p
- hsa-miR-759
- hsa-miR-939-5p
- hsa-miR-8089
- hsa-miR-4700-5p
- hsa-miR-375-3p
- hsa-miR-1343-5p
- hsa-miR-149-5p
- hsa-miR-4667-5p
- hsa-miR-6504-5p
- hsa-miR-7974
